Organism: Canis lupus familiaris
Source: Gene Ontology annotations
Aspect: biological process
Evidence codes: IEA electronic annotation

Genes annotated directly (1):
- FBXL20 (F-box and leucine rich repeat protein 20): involved in, IEA

GO term: regulation of protein catabolic process at presynapse, modulating synaptic transmission
Any process that modulates synaptic transmission by regulating a catabolic process occurring at a presynapse.
Identifier: GO:0099575
Parent terms: is a regulation of protein catabolic process; is a presynaptic modulation of chemical synaptic transmission
